Intracranial Aneurysm
Homo sapiens, Harmonizome dataset CTD Gene-Disease Associations

Link: http://ctdbase.org/detail.go?type=disease&acc=MESH:D002532
Set type: disease
Association: gene-disease associations by manual literature curation
Measurement: association by literature curation

Genes (40):
- NCF1 (neutrophil cytosolic factor 1)
- CASP3 (caspase 3)
- BCL2 (BCL2 apoptosis regulator)
- EGR1 (early growth response 1)
- FOS (Fos proto-oncogene, AP-1 transcription factor subunit)
- NFKBIA (NFKB inhibitor alpha)
- VEGFA (vascular endothelial growth factor A)
- SOD2 (superoxide dismutase 2)
- CYBB (cytochrome b-245 beta chain)
- AKT1 (AKT serine/threonine kinase 1)
- AGT (angiotensinogen)
- NOS3 (nitric oxide synthase 3)
- GFAP (glial fibrillary acidic protein)
- MMP2 (matrix metallopeptidase 2)
- NOS1 (nitric oxide synthase 1)
- CAT (catalase)
- NOS2 (nitric oxide synthase 2)
- BAX (BCL2 associated X, apoptosis regulator)
- GJA1 (gap junction protein alpha 1)
- NPPA (natriuretic peptide A)
- DUSP1 (dual specificity phosphatase 1)
- TNF (tumor necrosis factor)
- MMP9 (matrix metallopeptidase 9)
- CASP8 (caspase 8)
- DRD2 (dopamine receptor D2)
- TGFB1 (transforming growth factor beta 1)
- MAPK14 (mitogen-activated protein kinase 14)
- MAPK3 (mitogen-activated protein kinase 3)
- JUN (Jun proto-oncogene, AP-1 transcription factor subunit)
- MAPK1 (mitogen-activated protein kinase 1)
- GSK3B (glycogen synthase kinase 3 beta)
- CTNNB1 (catenin beta 1)
- FOSB (FosB proto-oncogene, AP-1 transcription factor subunit)
- HSPA5 (heat shock protein family A (Hsp70) member 5)
- CASP9 (caspase 9)
- SELP (selectin P)
- PCBP1 (poly(rC) binding protein 1)
- S100A8 (S100 calcium binding protein A8)
- CCL2 (C-C motif chemokine ligand 2)
- RELA (RELA proto-oncogene, NF-kB subunit)
